Transcription factor: Notch1 (notch 1)
Organism: Mus musculus
Source: TFLink, small- and large-scale evidence (part 3 of 3)

Targets, continued:
Rft1, Rab27a, Arpc5l, Siva1, Ing1, Vipas39, Ssrp1, Cish, Steap4, Kank3, Otud6b, Septin7, Alox5ap, Slc25a46, Cdk2, Hgh1, Sp7, Eepd1, Psme1, Szt2, Nckap1, Slc41a1, Sc5d, Dennd4b, Rad51d,
Cox7a2l, Cndp2, Apbb1ip, Rps6ka1, Srp72, Rgs14, Il12a, Prodh, Slc12a7, Pxmp4, Aard, Sumf1, Sec31b, Zbtb16, Rpl41, Tor1a, Mrps26, Kras, Eif2b4, Dnajc13, Atp6v1c1, Coq2, Lpcat2, Armh3, Stap1,
Lama5, Tmem263, Far1, Tatdn2, Pigx, Cops4, Wdr38, Brd3, Ncaph2, Or10z1, Bsg, Zfp438, Gm21738, Axin1, Pcgf1, Pdp2, Secisbp2l, Kmt2a, Trim41, Kti12, Pcca, Ptprs, Ephb6, Fscn3, Rab3gap2,
Rnpc3, Edil3, Gucd1, Qars1, Cfap91, Plat, Tpcn1, Zfp36l1, Ndor1, Ube4a, Tuft1, Cop1, Tubgcp4, Alms1, Ube2o, Aagab, Slc25a16, Ehd4, Cobl, Lin7b, Exo5, H1f3, Caprin1, Dmac1, Capza1,
Sgk1, Atp5mj, Phykpl, Slc25a5, Lztfl1, Gid8, Rnf13, Ift22, Tsnaxip1, Lcorl, H4c1, Fstl3, Ambra1, Ighv5-17, U2surp, Mob1a, Sez6, Pptc7, Ccdc59, Tbpl1, Dr1, Sbf1, Apip, Nfrkb, Zfp808,
Ppa2, Ier3ip1, Kcna3, Btbd7, Tmx3, Ntn3, Plppr4, Bltp3b, Rbm46, Msrb1, Mroh1, Plin3, Fbxl3, Abcc10, Zswim4, Dact3, Cdipt, Ak2, Limk2, Krt9, Mecp2, Qrfp, Bdp1, Alcam, Smc2,
Necap1, Bicd2, Zfp354a, Lpar3, Asrgl1, Arhgap10, Tcte2, Hlx, Sdk2, Sarm1, Clpx, Ramp1, Zfp811, Sec22a, Sec13, Ptbp3, Thsd1, Shc4, Evi2b, Fam161a, Rnaseh2c, Rfpl4, Wdfy2, Btg3, Jarid2,
Ghdc, Gnaz, Rnf138, Pcgf5, Stn1, Polr3k, Anks1b, Chmp2b, Atp13a1, Cxxc1, Fut1, Cars2, Fancl, Rps8, Cox7a2, Ocln, Tmem19, Elp1, Cdhr5, Mms19, Prkcd, Hspa4l, Slc35f5, Atosa, Eri3,
Aldh2, Polr1b, Jmjd4, Tmf1, Per1, Ormdl2, Bcap31, Msi2, Zfp467, Itih5, Dtwd2, Dnajb6, Trpm8, Stk16, Ktn1, Sh3bp1, Ulk2, Eef1b2, Gm27021, H2ac12, Rasgef1b, Tmem158, Snx27, Hoxa9, Cdca4,
Ttc21b, Sfi1, Spg7, Arf3, Polr2g, Klhl12, Psmd11, Tmem230, Cd2bp2, Mvk, Elob, Rragc, Wfdc3, Aasdh, Cptp, Ston2, Usp36, Commd3, Mrpl22, Slc40a1, Slc29a1, Serpinb5, Trim25, Ralgapb, Dnajc19,
Lsamp, Appl1, Adam15, Krt13, Golm2, Ddx42, Gtf2h4, Atp6v1f, Pced1a, Zfp407, Dcp1b, Atn1, Ptpn7, Chmp1a, Prelid1, Itprid2, Hsd17b8, Galnt2, Kcne1, Cul2, Hnrnph3, Trpm7, Ccn4, Sack1d, Vwa5b1,
Lonp1, Emc4, Hnrnpdl, Idh3a, Cnot3, Rrp1b, Gnl1, Ppan, Psmg3, Ngdn, Prex1, Zfat, Nedd4, Man2b2, Pxylp1, Ranbp1, Opcml, Tpmt, Gm15557, Ap2m1, Adad1, Zfp26, Cmtm2a, Guf1, Ago3,
Cxcr4, Yae1d1, Trip4, Atp1b2, Cask, Zdhhc4, Wbp1l, Znrf2, Sh2b3, Ttyh3, Mtch2, Slc9a9, Psmb9, Prelid2, Fam186a, Tcf3, Klc2, Cnot9, Fpgs, Zfp560, Ssx2ip, Nemp2, Dusp3, Crb1, Ate1,
Spata7, Xpo6, Ggcx, Heatr5b, Xpot, Mastl, Cds2, Vkorc1, Acp6, Psmd2, Wdr62, Zfp568, Gltp, Fastkd3, Arhgap17, Ap3s2, Gprasp3, Sox9, Akr1b1, Gm27029, Ptk2, Osbpl7, Pola2, Actg1, Pex12,
Or10a5, Ube2t, Tob1, Sf3b6, Slc39a2, Sik1, Tmem184a, Pik3r1, Npdc1, Fam53c, Colgalt1, Clptm1, Kctd9, Tmem106c, Cntd1, Ric8a, Ttf2, Rad54l, Ddah2, Gin1, Syf2, Klf7, Catsperz, Umodl1, Or1e32,
Taco1, Sumo2, Zfp282, Hmcn2, Ndufaf4, Ptprd, Zfp382, Nr3c2, Henmt1, Acp2, Slc10a7, Atg4d, Mapk14, Adprm, Stab2, Fam98a, Rprd1b, Pgbd5, Adat3, Fam229b, Lgsn, Gdi1, Slco1a8, Als2, Set,
Ndufc2, Septin8, Myo3b, Cyp39a1, Ctsh, Trbj2-2, Polr2h, Gnpat, Stk32c, Fhl4, Ufsp2, Prkrip1, Rtcb, Hyou1, Kctd10, AW554918, Smim7, Bbs4, Wdhd1, Scamp5, Tmem14c, Adh5, Hyi, Gm973, Ndufv3,
Zfp423, Tank, Sgms1, Zbtb43, Rgs6, Gar1, C3, Zc3h13, Foxm1, Manea, Brat1, Pop7, Bnipl, Cenps, Luc7l2, Plod1, Eln, Dnal4, Luc7l, Psme3, Exoc3, Cib1, Syt10, Zdhhc12, Thop1,
Nxpe3, Zfp346, Eva1b, Zbtb3, Ascl4, Lrtm2, Atp5me, Sesn1, Cntn1, Lancl2, Snrpa, Mrpl27, Cdkn2d, Emd, Nhlrc3, Rnf187, Clmn, Rpusd3, Pals1, Card6, St7l, Cotl1, Lmnb1, Psmd4, Nrap,
Wee2, Esyt2, Prdm4, Defa29, Clec2d, Cert1, Lmln, Ints9, Pet100, Them4, Eif4a1, Opa1, Fam193a, Smurf1, Ctxn2, Anp32a, Mall, Srsf6, Sec11a, Atp8b2, Pagr1a, Muc2, Rac3, Prdx3, Slc35b2,
Rrp1, Cept1, Cep250, Mtor, Snx13, Srrm1, Nkrf, Cpsf3, Ift80, Zmym4, Prrt3, Il2rb, Polr1e, Zfp41, Rps27a, Blvrb, Prss51, Srpk1, Mul1, Setdb2, Ikzf5, Cnih1, Epha6, Hhat, Mccc1,
Zfc3h1, Zfp212, Cacfd1, Hspa9, Zfp706, Tbx20, Pcnp, L3mbtl2, Stx4a, Tafa4, Osgep, Slc25a32, Zswim9, Drap1, D930020B18Rik, Slc35b4, Trp53bp2, 2310061I04Rik, Pip5k1a, Uqcc5, Chst10, Cnpy4, Cdh11, Sfxn2, Ccdc172,
B3galnt2, Arrdc1, Ddx49, Atg2a, Ctnnbip1, Ubqln1, Lrp10, Snapc3, Atp6v0c, Nprl3, Immp2l, Zpr1, Mrps34, Kctd3, Snx15, Pin4, Gapdh, Orai1, Vps26c, Mrps12, Pigu, Klhdc4, Zkscan5, Mapk8, Plgrkt,
Mmp17, Mlst8, Vps26b, Tmem179, Cd93, Polr2i, Fmnl1, Tnfrsf21, Prdm8, Tpp2, Lrrc56, Hapln3, Erich5, Agrp, Pck2, Gtf3c4, Rfk, Zbp1, Rab33b, Ing3, Mgat4a, Oc90, Cep20, Rpl23, Tdrd7,
Zbtb5, Sqle, Spc24, Dpm3, Emc9, Zfyve26, Tsc22d4, Tgif2, Il7r, Thpo, Mcl1, Hmgn2, Fer, Idh2, Tmem161b, Marf1, Tle2, Pip5k1c, Prr15l, Snrpb2, Wee1, Arpc3, Exosc8, Mrps15, Arf6,
Znrd2, Rpl7l1, Nup214, Traj48, Spopl, Cherp, Slc2a8, Usf1, Fzd3, Zscan29, Calcoco2, Xrcc6, Kcnab1, Rmnd1, Polr3b, Eif4a2, Unc119, Selenow, Msantd2, Cyrib, Txnl4a, Pex5, Hkdc1, Erbb3, Brca1,
Smarcd1, Tfcp2, Mtfr1l, Pdhb, Med24, Myh10, Stard5, Wdr1, Jak1, Phf13, Nopchap1, Exoc6b, Otub1, Fkbp1a, Rab12, Eef1akmt1, Kif14, Ppp1r10, Mid1ip1, Mrps10, Ufm1, Golga1, Tprn, Cenpp, Larp1,
Slc25a3, Map7d1, Lzic, Zfp597, Pdss2, Tex2, Aak1, Lamtor1, Mob3b, Dusp5, Safb2, Bbs12, Kpna2, Itfg2, Cstf1, Itga3, Lgals8, Rassf7, Dus4l, Far2, Egr2, Fyn, Flcn, Ppp4c, Zfp39,
Epb42, Atp5mg, Rnmt, Cpsf4, Mcmbp, Lhpp, Apex2, Eloc, Khdrbs3, Mterf3, Zswim3, Dctn6, Entpd1, Gorab, Tmed5, Hax1, Tubg1, Oaz1, Galnt1, Rgs3, Parp3, Itpa, Mtif2, Hmgn1, Fbxl5,
Socs2, Nrbf2, Krtap1-3, Suds3, Clcn6, Uhmk1, Nop53, Samd1, Reep2, Eef1akmt3, Pcyox1, Urb1, Dync1i2, Eml3, Ctnnd1, Trib2, Srp19, Gsn, Cd8a, Ca11, Deptor, Marchf8, Tigar, Rpl39l, Tmx4,
Armc7, Mlh1, Hscb, Zkscan16, Ndufaf6, Ccs, Zfp189, Fkbp8, Fbf1, Cfap221, Eif6, Aktip, Wdr82, Mcmdc2, Srm, Ift27, Med21, Zfp385b, Edar, Cdc27, Upf1, Sppl3, Rcan1, Bag1, Hebp2,
Csnk1g2, B4gat1, Ywhaq, Hycc1, Mrps11, Polb, Eif2b2, Ank2, Mafg, Arsk, Atf7, Ppp1cb, Polr3gl, Fgfr2, Btrc, Nrip1, Gabra1, 4930519P11Rik, Taf13, Mtss2, Pmm1, Crls1, Mrpl4, Prpf38b, Mthfd2,
Prickle2, Ttn, Cep128, Crebzf, Iffo1, Cenpk, Ndrg3, Elavl2, Fbxo24, Crebrf, Prdm6, Mbip, Aph1b, Cypt14-ps, Dgkz, Vamp3, Pcolce2, Pax5, Bora, Nek4, Boll, Chrna4, Pkib, Tsen2, Nelfe,
Wasf1, Six3, Kbtbd7, Cat, Tdrd1, Hemgn, Ubr3, Gtf2a2, Large2, Fndc11, Hoxc8, Pramel22, Slc30a7, Zfp46, Mamdc4, Gtf2h2, Fev, Fuz, Psma7, Ascc2, Htr4, Enoph1, Rab11fip2, H2-Q4, Ppp1r16a,
Fez2, Porcn, Smg9, Vsnl1, Prss55, Itgam, Bcan, Tbc1d12, Spns1, Tsn, Nsun2, Rpp21, Rnf6, Ankrd13c, Rwdd4a, Kiz, Coq9, Bet1, Marveld2, Psmc3, Hspa12b, Pomgnt1, R3hcc1, Nucb2, Nsun5,
Tmem135, Zdhhc13, Gm11172, Ccdc97, Ccdc80, Fam234b, Mtg1, Bbof1, Cdkal1, Trip13, Tmem184b, Hif1an, Hmgxb4, Gpbp1, Usp4, Rpl15, Cpne8, Eogt, Mrpl17, Ankrd34a, Psmd9, Fosl2, Cnot6, Sra1, Mblac1,
Impact, Ganab, Cdc6, Gimap9, Chchd7, Tut7, Rit1, Egfl7, Nxt1, Synj2bp, Acsl1, Tigd2, Tfb1m, Ino80b, Cfap97d1, Rgma, Abhd11, Cops7b, Irf6, Clcn5, Bzw2, Ism2, Timmdc1, 3100002H09Rik, Cnbp,
Rps6, Sae1, Gm21992, Brpf3, Ppp2ca, Pknox1, Hspa13, Mre11a, Prdx6, Tent4a, Atxn1l, Eml1, Efemp2, Nt5c2, Smarcc2, Cactin, Tmem240, Timm17b, Ces1f, Dnaaf1, Gtpbp2, Slc6a12, Gatc, Prom1, Cbl,
Sod2, Hpse, Zfp637, Swt1, Vps4b, Trmt13, Zc3h12a, Aph1a, Pfn4, Impdh2, Spout1, Atp1a1, Cgnl1, Cyb5d2, Il2rg, Scly, Rnf167, Cul3, Smad2, Nacc1, Xab2, Nhsl2, Retreg1, Lacc1, Etfbkmt,
Heyl, Gphr, Ddr1, Hat1, Mme, Tmem154, Gm43302, Tex11, Nr6a1, Atrn, Lrrc8d, Aga, Timd2, Slc39a9, Baz1a, Vapb, Ap5z1, Vars1, Nt5dc1, Rars1, Ip6k2, Mindy3, Rasal3, Snx12, Pip4k2a,
Plekhf1, Urod, Ube2l6, Dctn3, Skap2, Plag1, Btbd19, Bptf, Mettl17, Ptcd2, Arhgap30, Zxdc, Stard10, Usp32, Fam241b, Spag4, Ap5b1, Cbx4, Nudt13, Shc1, Cabp1, Slc6a9, Orc6, Exoc5, Abtb2,
Dnai1, Ccsap, Wdr7, Hspa14, Mad1l1, Taf7, Myo18a, Serinc1, Pkhd1l1, Armh4, Ric8b, Derl2, Napa, Tatdn1, Dram1, Tubd1, Fxyd1, Cnot10, Pik3ap1, Lmo4, Flad1, Mycbp, Pbdc1, Mcph1, Gmfb,
Rab40c, Synpo2, Ints2, Mea1, Ccdc71l, Bcorl1, Chd7, Ogfod1, Cst7, Mrpl40, Slx1b, Zfp566, Rftn1, Zfp777, Marveld3, Eps15l1, Casp8ap2, Pla2g12b, Mettl6, Itih4, Ankdd1b, Hmga1, Crk, Dnhd1, Adgrl1,
Ntaq1, Stxbp3, Slc7a6, Sun2, Kansl3, Fgd6, Nt5m, Pfkfb4, Pierce2, Iars1, Meis3, Pigb, Ggta1, Tmem200a, Iqgap2, Szrd1, Ehd3, Ralb, Ankrd17, Dhx9, Aamp, Dalrd3, Tmem115, Ssmem1, Rap1a,
Uqcc1, Dcp1a, Derpc, Vwa3b, Eya1, S100a4, Mbd5, Gria4, Lgals12, Rnf126, Slc34a2, Mad2l1, Sp3, Casc3, Gm10719, Pgap6, Capns1, Dync1h1, Adgrl3, Itpkb, Prcp, Ppip5k1, Prss40, Etv6, Zfp598,
Rpl8, Thsd7a, Mllt10, Spryd4, Hk2, Dock2, Retreg3, Cryl1, Capn3, Zfp397, Nufip2, Ercc2, Tert, Mief2, Mtm1, Slc25a12, Spata33, Hccs, Cfdp1, Alkbh3, Dnajc14, Desi2, Zbtb17, Anapc5, Nsa2,
Cep104, Slc26a6, Alkbh5, Lrp1, Atp6v1g2, Mbtps2, Naa15, Zbtb45, Tbx19, Pde6d, Lrrc8b, Cyb561a3, Btg2, Myl6b, Wdcp, Rarg, Gna13, Ribc1, Mnd1, Snrpa1, Polg, Golgb1, Myg1, Abraxas2, Lin54,
Tsga10, Rab5c, Castor2, Taf5l, D3Ertd751e, Arhgef10, Evpl, Gm5150, Ms4a4d, Acadm, Ndfip2, Abhd10, Dcps, Plekha7, Slc25a14, Igsf10, Ube2e1, Zc3hc1, Vezt, Spcs1, Papolg, Naa50, Nktr, Ccdc28a, Tmem168,
Prmt3, Rhoa, Hdlbp, Slc4a2, Inpp1, Lpcat3, Ercc6, Pclaf, Donson, Wdr25, Mrpl15, 9130230L23Rik, Psmb2, Pigc, Anks1, Tmem163, Epop, Rtn4rl2, Nup210, Gcdh, Tmem98, Eftud2, Sertad2, Med8, Dnajc30,
Radil, Creg1, Zfp81, Arhgef2, Prss36, Pi4kb, Siah1b, Ptprk, Nfkbiz, Micos13, Akr1a1, Ropn1, Fam110b, Dnm1l, H2bc12, Rheb, Tufm, Acin1, Nckap5, Slc35a4, Tmem52, Efcab11, Tubb2a, Gadl1, Snx5,
Ucp2, Dazap2, Gnai2, Stxbp2, Rpl4, Klhl24, Dgat2, Rexo1, Add1, Ythdf2, D130043K22Rik, Kpnb1, Bap1, Dcdc2a, Trib3, Kyat3, Haus4, Gm10699, Fra10ac1, Lyst, Agbl2, Nme7, Glb1l, Srsf3, Eif2ak3,
Josd2, Nat10, Ube2d1, Amd1, Gm10722, Ccar1, Alg1, Clasrp, Ccdc127, Utp20, Ninj1, Hspe1, Tbc1d10c, Podnl1, Trmt112, Rmnd5b, Nme6, Mlf2, Eps15, Kbtbd3, Htr3a, Magi3, Alg10, Rab3a, Pla2g12a,
Ppp2r5c, Pex16, Cdc37, Asnsd1, Zfp524, Wdr90, Mrpl3, Acbd4, Zfp935, Drc8, Itgb1, Mpp1, 4930432M17Rik, Celsr1, Eci2, Kif2c, Lat, Lamtor2, Frrs1l, Zfp768, Cap2, Rbm43, Ppp2r5e, Pdk3, Chmp6,
Hsf2, Id2, Epdr1, Wdr17, Akt1s1, Slc25a40, Pik3r2, Vps28, Fam161b, Dbt, Tmem267, Sh3bp5, Znfx1, Mrpl55, Mybl2, Rnf169, Zfp691, Kntc1, Gm10945, Bend5, Rec114, Gcc1, Acyp1, Zfyve16, Txndc16,
Sdha, Cops2, Shpk, Crocc, Kctd17, Hic2, Pxdn, Ndufaf7, Marchf6, Lrp11, Haus6, Cdkl3, Abt1, Prcd, Sdc1, Rpl23a, Pheta1, Gm20390, Il1rap, Gstp1, Phip, Tox4, Inpp5b, Rpl13a, Cops3,
Ep400, Efhd2, Zfp68, Ostm1, Cdr2, Acer3, Saxo2, H3-3a, Bsn, Megf9, Arvcf, Mrpl37, Nub1, Bub1, Bzw1, Slc7a7, Dlst, Sharpin, Dvl1, Lima1, Pitrm1, Dcaf15, Lsm14a, Cdh15, Mrps25,
Sergef, Irak2, Kcnk3, Mtf2, Zmym3, Gimap1, Tcea1, Gm20696, Trappc10, Tbc1d15, Cdca3, Cnot8, Tmem41a, Cacna1s, Mphosph10, Arid1a, Acer1, Map3k8, Mtf1, Samtor, Cdk11b, Chrna9, Alg2, Mafb, Mrpl46,
Wdr76, Plcg1, 2810408A11Rik, Hspa2, Cox20, Kcnip2, Tbc1d2, Hormad1, Dtl, Galnt12, Acss3, Ifnar1, Nabp1, Nat9, Chrna7, Mospd3, Speg, Galnt10, Atg7, Bola2, Kcnip3, Poglut2, Ppib, Hspb6, Aimp2,
Scarb1, Cby1, Ppp1r9b, Ndufb6, Siglec5, Stra6, Rabgap1, B4galt5, Clgn, Akap11, Mafk, S100a10, Mrc2, Zdhhc8, Igfals, Dcaf5, Cdc25a, Pcbp2, Slc25a44, Dbil5, Irf2bp1, Pcna, Parpbp, Ppp1r15b, Ufd1,
Prr7, Papola, Hes1, Rpl17, Dnttip1, Psen2, Pitpnm3, Ubald2, E2f7, Ttll10, Plagl1, Zc3h11d, Strbp, Atg3, Tepsin, Ercc6l, Zfp507, Gabarap, Canx, Gmppb, Rnf8, Bag6, Cmklr1, Alkbh1, Fahd1,
Rps23, Pdhx, Tbxa2r, 2610318N02Rik, Cdk5rap1, Zfp91, Rab25, Uqcrq, Hnrnph2, Phxr4, Ctbp2, Suco, Ticrr, Pet117, Gtse1, Cmbl, Ifngr1, Plppr3, Tdh, Aamdc, Pagr1b, Lsm8, Chchd2, Lrrc45, Scg3,
Map2k5, Bcl2l13, Traf5, Zfp142, Ebp, Fmn1, Cdk1, Scnn1g, Oxsr1, 2010109A12Rik, Recql, Vcf1, M6pr, Trim15, Ice2, Nherf1, Zfp882, Fezf1, Zfp764l1, Dhx37, Borcs7, Rbm8a, Smim30, Pde4dip, Tmem258,
Hnrnpd, Pm20d1, Sucla2, Ppfibp1, Tiprl, Fbxw8, Parvb, Mdga2, Itpr3, Actr2, Dock10, Jak2, Itprip, Wnk1, Frat1, Aunip, Prpf6, Cnih4, Ogg1, Smox, Ark2n, Ubxn4, Foxred2, Nipal2, Nup153,
Nol4, Tbl3, Acacb, Frmd5, Asap1, Fos, Rnf2, Nt5c3, St3gal5, Zfp523, Alyref2, Elk4, Mtres1, Gpr176, Rab5if, Ola1, Unkl, Pten, Saraf, Cttn, Itgb3bp, Jam2, Ca7, Cfap36, Hsph1,
Uba3, Rpusd4, Plk1, Npcd, Rhpn2, Rab2a, Med16, Cep57, Sox13, Msc, Kxd1, Ik, Ppp1r7, Zfp512, 2900026A02Rik, Ccnd2, Tnpo1, Tspan4, Cdkl2, Utp23, Pde12, Mgat3, Notch1, Ang, Mov10l1,
Ttll1, Clec3a, Surf6, Gm6658, Taf5, Ubp1, Ogdh, Krt7, Ppm1f, Rfxank, Adnp2, Ankef1, Cxxc5, Psip1, Dynll2, Capza2, Ddx6, Rad51ap1, Eif5a, Hyal2, Csnk2a1, Foxp1, Sf3b1, Fgfrl1, Pot1a,
Surf1, Eif2b5, Hdgf, Pds5b, Riok2, Osbpl2, Myl12b, Tbc1d17, Eef2, Drc3, Dram2, Tti1, Fbh1, Bccip, Scai, Ndufs8, Rdh8, Dffa, Camkk1, Trim26, Cops6, Elovl4, Arhgef10l, Banp, Fam174c,
Cntn5, Rad54l2, 3110070M22Rik, Med17, Gemin4, Ppm1g, Ddb1, Mthfd1l, Cep19, Gpcpd1, Usp6nl, Bag3, Tbc1d22b, 1700028K03Rik, Sh2b1, Dapk3, Afg3l1, Agtrap, Rnf214, Dpf3, Rbm7, Iscu, Ext1, Relb, Smtn,
Wrap53, Csde1, Tomm6, Tmem107, Mindy1, Klc3, Stau1, Pbx4, Mus81, Acap2, Col5a1, Usp21, Ap2s1, Fchsd2, Sypl1, H2ac22, Zfp114, Cebpzos, Cry2, Src, Hs1bp3, Ip6k1, Chd1l, Atp5mk, Depdc1b,
Ice1, Aloxe3, Gpn3, Gm5464, Teddm1a, Tada1, Mrtfa, Mpl, Epm2aip1, Ythdf1, Eid2, Acap3, Exoc6, Slc12a9, Hspa8, Ccdc33, Diablo, Pfkp, Zc3h4, Rbm45, Las1l, Cbx8, Aldh4a1, Polr1f, Slc35c1,
Slc38a2, Bloc1s1, Ccdc77, Dym, Mlxip, Zdhhc9, Rplp2, Rlim, Degs1, Ccdc85c, Birc2, Setx, Nup188, Plekhm1, Gle1, Kctd2, Mnmip1, Emg1, Lpin1, Carmil1, Cchcr1, Lgr5, Fbxo34, Mdc1, Triobp,
Gscdt, Akap8l, Gm49342, Ufsp1, Top6bl, Tbc1d22a, Cda, Socs1, Nipal1, Rell2, Cyfip2, Slc16a1, Grap2, Il16, Mettl4, Tac1, Tgm6, Pphln1, Gbp6, Rubcn, Zswim6, Wbp11, Setmar, Ece2, Atg5,
Brix1, Cnep1r1, Ccdc15, Tmpo, Rgcc, 1700018B08Rik, Rps17, Ctu1, Isyna1, Hoxa10, Rbmx, Numb, Ago2, Paxbp1, Mat2a, Myo1f, Morc3, Zbtb37, Dusp2, Gpat4, Snx29, Lamb3, Calml3, Fbxl17, Tmem248,
Rad51c, Dop1a, Dpagt1, Tcp1, Spdl1, Kmt5c, Rps21, Alg11, Smad5, Bad, Ereg, H2ac13, Syn1, Tmem176b, Ift38, Pak4, Slc38a8, Rhog, Copa, Ube2c, Cep63, Gldn, Zfp318, Prr35, Fntb,
2510039O18Rik, Serinc3, Zfp277, Airim, Wdr31, Myl12a, Glcci1, Lamp1, Garin5a, Ppp3r1, Tle6, Rtkn2, U2af2, Phkb, Mrpl38, Madd, Crtc1, Mapk7, Seh1l, Emp1, Ube2g2, Crabp1, Malsu1, Ergic2, Etaa1,
Hnrnpa1, Dmwd, Nebl, Nfkbil1, Ednrb, Polr3h, Fbxl7, Mfsd1, Rcc2, Pno1, Aurkaip1, Rtbdn, Zwint, Twf1, Dhx30, Icmt, Tlcd4, Dyrk1b, Srfbp1, Tacc1, Mier2, Neurl1a, Trmt5, Zfp456, Dpy19l3,
Exoc4, Ddx52, Fiz1, Tpx2, Cacna1c, Tmt1b, Ptpra, Runx2, Lin52, Xpr1, Depdc5, Nelfb, Cdkl1, Smyd3, Gga2, Cryba2, Pex6, Rpl29, Gpbp1l1, Endov, Gins2, Adgra1, Ehd1, Skp2, Ltn1,
Phf19, 2310033P09Rik, Dst, Spaca1, Dus1l, Hinfp, Tnpo3, Fastkd2, Ptprr, Copb2, Zmat5, Macroh2a1, Lcn12, Zeb2, Cep131, Sdccag8, Myo9a, Atm, Orc3, Tecpr2, Rad21, Sh3tc1, Rpl28, Jtb, Rps3a1,
Fyco1, Cdc14a, Rapgef1, Bbx, Dffb, Naa25, Tex30, Plekhh3, Mpped1, Gspt1, Tesmin, Sf3a3, Npat, Sec24a, Clk1, Tgs1, Plekhg4, Zfp1, Zfand1, Nphp4, Ephb1, Mfng, Apela, Gaa, Faah,
Med25, Setbp1, Dclk2, Dennd4c, Il2, Mis12, Nudcd2, Chtf8, Trappc2b, Wiz, Tcf7l1, Nde1, Oma1, Lax1, Ank3, Sprtn, Slc35b3, Polr1a, Syt3, Pgap4, Api5, Trmu, Defb42, Taf1a, Arl5a,
Mtbp, Dusp8, Prkacb, Ankrd48, Spg11, Rpl22l1, Sub1, Slc25a19, Ift81, Nfkb1, Trp53inp1, C1ql1, Golim4, Cstf2t, Bin3, Hps5, Scyl1, Mrpl51, Wdr37, Odf2l, Or51b4, Gm42688, Polr1c, Spag5, Ppp1r12b,
Whrn, Mterf1a, Dctn1, Hdac7, Gzma, E2f4, Ankrd24, Ccdc6, Mks1, Cct8, Mttp, Rps26, Trim2, Apex1, Fkbp4, Tp63, Tgds, Mycl, C2cd2, Map1lc3b, Exoc7, Adam10, Ddx41, Nol3, Or5g26,
Gtf3c1, Dynlt2b, Capn9, Fbrsl1, Ccdc146, Tmem80, Ptpn6, Utp18, Dsc3, Hagh, Tdp2, Pcnx2, Panx1, Xrn1, Armcx1, Plekhd1, Med29, Atf7ip, Syce1l, Crabp2, Fbxw2, Rbl1, Slc25a23, Hoxd10, Ythdf3,
Traf7, Emsy, Dyrk2, Plekhb1, Cyb561, Chmp7, Mrpl2, Gas2l1, Plaa, Zkscan14, Zfp354b, Slc15a4, Gtf3c3, Coa5, Slc2a5, Smarcad1, Rnft2, Kng1, Pter, Cd81, Gna12, Prpsap1, Sf3b4, P4hb, Pink1,
Amdhd1, Oscp1, E4f1, Sh3gl1, Fkbp3, Chd8, Cblb, Scaf11, Rcn1, Usp14, Ift122, Eif4a3, Ttll7, Clk2, E2f2, Ankrd13a, Pi4k2a, Nol6, Lrrc41, Zfp64, Tmprss7, 4930503B20Rik, Fam228b, Ctla4, Wdr24,
Ptpn12, Mindy2, Kdm3b, Nr1d2, Eno1, Ccr7, Ikbip, Atp11b, Nsmce3, Farsb, Bola1, Klf9, Wwox, Sarnp, Mettl26, Arpp21, Slf2, Gadd45b, Ppcdc, Rbm47, Tyw2, Rps18, Evi2a, Slc25a51, Srpra,
Gimap6, Coasy, Pde4b, Auh, Fam227a, Smim11, Fbxl18, Ghr, Fdx2, Edf1, Magi1, Zfp280d, Nisch, Fem1b, Tef, Eml4, Trappc6a, Ints8, Rfc2, Septin5, Washc5, Tsr1, Csgalnact2, Arl6ip1, Carhsp1,
Crbn, Duoxa2, Polk, Stk11, Thap12, B4galt7, Sfxn5, Xpo1, Zfp652, Rraga, Unk, Tmem160, Exo1, Napepld, Etnppl, Kdm6a, R3hcc1l, Aplf, Slc25a30, Cenpt, Unc119b, Slc1a4, Irf8, Uvrag, Ube2f,
Hs3st5, Rnf157, Zfp994, Gdpd3, Cpne7, Cyld, Arhgap18, Pigg, Etv3, Engase, Pepd, Zcchc17, Tmem38a, Dpf2, Zfp971, Ghitm, Larp4, Tubb5, Dgcr2, Rnf4, Zc4h2, Ctc1, Fat1, Larp7, Zfp959,
Kri1, Nup35, Plpbp, Ggt7, Psme2, Twsg1, Fhad1, Tob2, Tmem50b, Rnf24, Otud7b, Dhcr7, Rbx1, Prl7b1, Tbcd, Ranbp3, Jcad, Pigk, Smarcd3, Zfp444, Sirt6, Rnf10, Pacc1, Xpo7, Atp2c1,
Abhd4, Ccnt1, Tdrd12, Sdsl, Pdap1, Glo1, Cyp51, Arfgap2, Ift20, Aaas, Adamts20, Spef1, Get4, Phb1, Ube2n, Trp53rkb, Ferry3, Golga5, Tnfrsf12a, Zbtb26, Lekr1, Kif12, Utp4, Stard7, Calu,
Mdn1, Ash2l, Rundc1, Vps52, Tars3, Trip11, Cgrrf1, Pdcd2, Foxd2, Ubac2, Psph, Tmem101, Socs3, Mllt1, Fhip2a, Cox18, Rpl37, Dnajc15, Cdc26, Wdr93, Selenoi, C2, Lsmem1, Mrpl33, Pum2,
Ccn5, Cep170, Shc2, Luzp2, Ddx50, Atl3, Nol4l, Igsf11, Slc25a27, Ccni, Pdlim2, Rpl27, Pglyrp1, Gpr83, Parp2, Trp53, Pdzd2, Herc2, Supt5, Elavl4, Trex2, Lmtk2, Ppp2r1a, Atp5pd, Prep,
Tmub1, Acads, Fam169b, Amigo1, Mesp2, Bet1l, Dus2, Leng8, Sel1l2, Slc38a9, Pcm1, Sec22c, Dync2li1, Rac1, Gpr18, Klhl11, Timm22, Rmi2, Specc1, Cbarp, Rpl14, Ahcyl1, Ptpn2, Psme4, Aspscr1,
Tgfbrap1, Mcts2, Mia2, Anapc4, Mbd3, Pus10, Klhdc3, Atf6, Nuf2, Birc5, Tada2a, Sh2d2a, Fam13b, Tbcc, Ccno, Med6, Mpzl2, Pom121l12, A830005F24Rik, Erp44, Dpf1, Gpr155, Nos2, Phf8, Fam219b,
Cadm4, Evi5, Ecd, Sf1, Gm43552, Ccnl1, Senp7, Tmem203, Lims1, Adamtsl1, Slc31a1, Pa2g4, Brd10, Nup43, Rap2c, Rufy4, Rrp9, Pstpip1, Mkrn2, Slmap, Fstl5, Jsrp1, Nrf1, Fry, Atg14,
Celf5, Zfp169, Isg20l2, Fblim1, Mdh1b, Usp3, Egln3, Bmp2, Camta1, Etv5, Pabpn1, Gpr137c, Mroh2a, Pglyrp2, Ccdc148, Tomm22, Sftpc, Lysmd1, Brms1l, Zbtb18, Txlnb, Mad2l1bp, Chd6, Padi4, Piwil1,
H1f2, Lbr, B4galt1, Lrp2, Rbfox2, Grin1, Zcchc2, Ap3s1, Zdhhc20, Apobec3, Tbc1d14, H2-DMb2, Kmt2b, Gpd1l, Rbm15, Shq1, Catsperd, Shroom2, Impdh1, Lactb2, Rnf114, Iqch, Cep152, Tnnc2, Cdca2,
Slc38a1, Peds1, Ccdc47, Ormdl1, Noc4l, Slx4ip, Ralbp1, Prss30, Rbm26, Sema6a, Pcid2, Esco2, Tcta, Phf20, Swi5, Ccl25, Ckm, Cep83, Glud1, Rab4b, Cbx5, Prpf8, Lrrc51, Zbtb25, Spryd7,
Ptges, Hormad2, Elp4, Mrpl28, Dtd2, Aurkb, Mprip, Necap2, Cox5a, Tmem41b, BC048562, Tead2, Cables2, Cfap20, Tigit, Tomm40l, Susd6, Gtpbp4, Ganc, Sufu, Nop16, Ppm1b, Ruvbl1, Hmox2, Psmb3,
Sass6, Trp53bp1, Hmgn3, Dnaaf10, Fer1l4, Tsc1, Tgfbr1, Leprot, Pex11g, Sntb2, Hoxb6, Sult2b1, Erp29, Gna15, Sdk1, Dnajb4, Hnrnpu, Mcm6, Mien1, Negr1, Arl4c, Hsf5, Amer2, Spc25, Ppargc1b,
Skil, Igsf9, Rnaseh2a, Nmb, Trnt1, Cyren, Ncoa1, Rbbp8nl, Zfp472, B230217C12Rik, Ubr7, Rtca, Erich2, Trim68, Ppfia1, Eef1akmt4, Lrsam1, Ost4, P2rx3, Phtf2, Dpy19l1, Zfp113, Ints3, Clock, Cacng2,
Csnk1g3, Ucp1, Rpgrip1, Dennd6b, Slc30a3, Irag2, Rpl3, Purb, Adgrg5, Nthl1, Gba2, Mogs, Aebp1, Zbtb47, Wtap, Zfp462, Sin3a, Slc19a2, Maf, Trim30b, Gpr137, Polr2d, Ift46, Cbll1, Baiap3,
Lhx9, Lman2l, Tpm3, Sh3bgrl3, Gm29394, Rfx4, Usp19, Lap3, Nfat5, Ankk1, Septin11, Arfgap1, Apob, Zfp526, Rexo4, Treh, Zfp1003, Usp9x, Slc1a5, Mboat2, Ppp6r3, Rnf121, Fam110a, Dnajc11, Alg12,
Arpc1b, Nek9, Crhr2, Epn1, Kcnd2, Nkx2-2, Zfp281, Mfn2, Proc, Srf, C1galt1c1, Golga2, Cars1, Usp5, Slc35a5, Wdr53, Zfp607b, Eloa, Slc38a7, Klhl22, Nsmce4a, Inpp4a, Dlg4, Klhdc7b, Rasa4,
Ppp2r5d, Fibcd1, Csf3, Aimp1, Arnt, Zfp69, Rpl18, Mocs3, Atp8a1, G2e3, Hikeshi, Lmbrd1, Tinf2, Ankrd6, Oga, Timm44, Myc, Prcc, Spata6, Xntrpc, Zbtb20, Ap1g1, Caprin2, Uqcrc1, Mageb3,
Kpna6, Josd1, Nf2, Gbp4, Traj37, Pnn, Fbxo7, Pde4a, Eapp, Tfam, Togaram1, Camk1d, Taf1d, Nrbp1, Ubxn11, Rtkn, Nsg2, Rbm4, Tex12, Mettl5, Zfp958, Rnd1, Nfyb, Mdh2, Zcchc8,
Plod3, Sumo1, Mtnap1, Rrp12, Dnttip2, Ppif, Bcl6, Gigyf1, Slc9a1, Kifc1, Atad1, Egflam, Gcat, Tmem176a, Vps29, Pithd1, Nyap1, Mzt1, Tut1, Map3k12, Dhx15, Pcbp3, Dnajc10, Ccdc174, Dnah9,
4933427D14Rik, Rapgef5, H2bc1, Zfp687, Slc16a14, Eif2b1, Tespa1, Ndufs4, Trim21, Fmr1, Ndufab1, Tmem274, Trmt10c, Zc3h11a, Isoc1, Gfm2, Proca1, Cpne3, Atp11a, Nolc1, Slc48a1, Ube2d2a, Slc45a3, Cfap52, Ino80d,
Ubb, Cwc22, Cwc27, Dhps, Wdr41, Sppl2b, Pam, Npc1, Pnpla5, Arhgap33, Pde5a, Ciapin1, Chmp4b, Myo1c, Mau2, Rnf19a, Hgs, Eif4enif1, Bivm, Tmem167, Utp15, Myd88, Csrnp2, Lamc1, Bach2,
Steap2, Avpi1, Nme1, Hdgfl3, Sclt1, Rassf1, Repin1, Mon2, Washc4, Zc3h10, Poln, Tsc22d3, Palld, Tcea2, Ndufa8, Orc1, Ap5s1, Vars2, Sgsm2, E2f1, Lzts3, Morf4l1, Lin37, Mib2, Hsd17b12,
Usp27x, Slc16a5, Cttnbp2nl, Ddx54, Rrp15, Gdi2, Ccdc86, Spryd3, Lbhd1, Dennd1b, Ptpn21, Plcxd1, Rassf10, Mmd, Alyref, Tnfrsf1a, Anp32e, Lbx2, Cdca7l, Pik3ca, Stc2, Tmem65, Kat2a, Rnf170, Dgcr8,
Gtpbp3, Ccnq, Lrrc4, Stpg4, Rrp8, Rab4a, Cs, Vash1, Ints7, Ddx24, Gmnn, Cpeb2, Pja2, Cyb5rl, Tom1l2, Klf5, Pnldc1, Smpd1, Pold3, Galc, Tulp4, Txnl4b, Faiml, Ess2, Phgdh,
Tomm7, Odad3, Ppp6r1, Bcl2l14, Ppil4, Sptbn4, Borcs5, Map3k10, Cntrl, Tmem18, Pih1d2, Zbtb22, Fam227b, Cenpn, Calm1, Zfp263, Batf, Lrguk, Bclaf1, Prpf18, Ighmbp2, Mrpl11, Hspbp1, Smn1, Ak9,
H2-T24, Rbm14, Cdc23, Psmf1, Mrps9, Spsb3, Anapc7, Abl1, D5Ertd579e, Man2c1, Gm20518, Drg2, Glod4, Rbms2, Tbx18, Nr1d1, Wasf2, Trpv2, Pdzd11, Tmem220, Hlcs, Tubgcp6, Lnx2, Galnt17, Chka,
Maml3, Yif1b, Ears2, Gapvd1, Itgb2, Bambi, Pcmt1, Zfp101, Nfatc2ip, Rrp36, Mrpl32, Snd1, Nadk2, Gm10392, Uck1, Rab44, Mdga1, Slc60a2b, Kifbp, Ptcd1, Gpr12, Mfsd12, Ss18l2, Myo9b, Taf10,
Mex3c, Otop1, Crot, Serf2, Trip12, Il7
